Organism: Homo sapiens
Source: Alliance of Genome Resources disease annotations
Evidence codes: IAGP association of genotype and phenotype; IEA electronic annotation

Associated genes (1):
- NEXN (nexilin F-actin binding protein): implicated via orthology, IEA based on Nexn (Mmu) | implicated, IAGP

Disease: dilated cardiomyopathy 1CC
A dilated cardiomyopathy that has material basis in mutation in the NEXN gene on chromosome 1p31.1.
Identifier: DOID:0110424
Synonyms: CMD1CC
Parent terms: is a autosomal dominant disease; is a dilated cardiomyopathy
